L-threonine catabolic process
Canis lupus familiaris, Gene Ontology annotations

The chemical reactions and pathways resulting in the breakdown of L-threonine.

Identifier: GO:0006567
Synonyms: threonine breakdown; threonine catabolism; threonine degradation
Parent terms: is a L-threonine metabolic process; is a amino acid catabolic process; is a proteinogenic amino acid catabolic process
Aspect: biological process
Evidence codes: IBA biological aspect of ancestor; IEA electronic annotation

Genes annotated directly (5):
- GCAT (glycine C-acetyltransferase): involved in, IEA
- SDS (serine dehydratase): involved in, IBA; IEA
- SDSL (serine dehydratase like): involved in, IEA
- TDH (L-threonine dehydrogenase): involved in, IBA; IEA
- THA1 (threonine aldolase 1): involved in, IBA; IEA
